crotonobetaine-CoA ligase activity
Escherichia coli K-12, Gene Ontology annotations

Catalysis of the reaction: (R)-carnitine + ATP + CoA = (R)-carnitinyl-CoA + AMP + diphosphate. Also catalyzes the transfer of CoA to crotonobetaine and gamma-butyrobetaine.

Identifier: GO:0051109
Synonyms: crotonobetaine-CoA synthase activity
Parent terms: is a CoA-ligase activity
Aspect: molecular function
Evidence codes: IBA biological aspect of ancestor; IDA direct assay; IEA electronic annotation

Genes annotated directly (1):
- caiC (carnitine--CoA ligase): enables, IDA PMID:18266698; IEA; IBA
